# oculopharyngodistal myopathy 3

Organism: Homo sapiens
Source: Alliance of Genome Resources disease annotations
Evidence codes: IAGP association of genotype and phenotype

An oculopharyngodistal myopathy that is characterized by progressive muscle weakness with ocular, facial, pharyngeal, and distal limb involvement, resulting in dysarthria and gait difficulties and that has material basis in heterozygous trinucleotide repeat expansion (CGG) in the 5-prime untranslated region (UTR) of the NOTCH2NLC gene on chromosome 1q21.

Associated genes (1):
- NOTCH2NLC (notch 2 N-terminal like C): implicated, IAGP

Identifier: DOID:0081299
Synonyms: OPDM3
Parent terms: is a autosomal dominant disease; is a oculopharyngodistal myopathy
